Organism: Homo sapiens
Source: miEAA, miRTarBase mature

microRNAs (27):
hsa-miR-1249-5p, hsa-miR-185-5p, hsa-miR-18a-3p, hsa-miR-1908-5p, hsa-miR-212-3p, hsa-miR-27b-3p, hsa-miR-3180, hsa-miR-3180-3p, hsa-miR-3196, hsa-miR-4306, hsa-miR-4510, hsa-miR-4644, hsa-miR-4779, hsa-miR-6127, hsa-miR-6129, hsa-miR-6130, hsa-miR-6133, hsa-miR-663a, hsa-miR-6731-5p, hsa-miR-6760-5p, hsa-miR-6787-5p, hsa-miR-6797-5p, hsa-miR-6816-5p, hsa-miR-7106-5p, hsa-miR-744-5p,
hsa-miR-765, hsa-miR-8085

microRNA set: DPF1
